PRC1 complex
Sus scrofa, Gene Ontology annotations

A multiprotein complex that mediates monoubiquitination of lysine residues of histone H2A (lysine-118 in Drosophila or lysine-119 in mammals). The complex is required for stable long-term maintenance of transcriptionally repressed states and is involved in chromatin remodeling.

Identifier: GO:0035102
Synonyms: Polycomb repressive complex 1
Parent terms: is a nuclear ubiquitin ligase complex; is a PcG protein complex
Aspect: cellular component
Evidence codes: IBA biological aspect of ancestor; IEA electronic annotation

Genes annotated directly (1):
- CBX2 (chromobox 2): part of, IEA; IBA

Genes annotated directly: part of, IEA (5):
BMI1, CBX7, RING1, RNF2, SAMD7

Genes annotated directly: part of, IBA (5):
- A0A8W4FAJ6
- CBX6 (chromobox 6)
- PCGF1 (polycomb group ring finger 1)
- PCGF3 (polycomb group ring finger 3)
- PCGF5 (polycomb group ring finger 5)

Genes annotated directly: part of, IBA; IEA (4):
- PCGF2 (polycomb group ring finger 2)
- PCGF6 (polycomb group ring finger 6)
- PHC2 (polyhomeotic homolog 2)
- CBX4 (chromobox 4)
